# pyrimidine ribonucleotide biosynthetic process (GO:0009220)

Organism: Caenorhabditis elegans
Source: WormEnrichr library GO Biological Process AutoRIF
Set type: genes linked to the term through PubMed papers that mention both

Genes (14):
nstp-4 hal-3 gfat-1 klp-15 gale-1 srf-3 sqv-3 glp-4 sqv-7 sqv-1 ndk-1 sqv-4 nstp-5 glc-1
